# Sweet syndrome

Organism: Caenorhabditis elegans
Source: Alliance of Genome Resources disease annotations
Evidence codes: IEA electronic annotation

A skin disease that is characterized by sudden onset of well defined tender plaques or nodules accompanied by fever, arthralgias, ocular inflammation, headaches and, rarely, oral or genital lesions.

Associated genes (9):
- C28G1.6 (RING-type domain-containing protein): implicated via orthology, IEA based on MEFV (Hsa)
- F43C11.8 (RING-type domain-containing protein): implicated via orthology, IEA based on MEFV (Hsa)
- K03B8.6 (uncharacterized protein): marker via orthology, IEA based on MMP9 (Hsa)
- rcs-1 (RING-type domain-containing protein): implicated via orthology, IEA based on MEFV (Hsa)
- ZK1240.1 (RING-type domain-containing protein): implicated via orthology, IEA based on MEFV (Hsa)
- ZK1240.2 (RING-type domain-containing protein): implicated via orthology, IEA based on MEFV (Hsa)
- ZK1240.3 (RING-type domain-containing protein): implicated via orthology, IEA based on MEFV (Hsa)
- ZK1240.9 (RING-type domain-containing protein): implicated via orthology, IEA based on MEFV (Hsa)
- zmp-5 (Peptidase metallopeptidase domain-containing protein): marker via orthology, IEA based on MMP2 (Hsa)

Identifier: DOID:0080746
Synonyms: acute febrile neutrophilic dermatosis; AFND; Gomm-Button disease; PAAND; pyrin-associated autoinflammatory disease; SS
Parent terms: is a allergic disease; is a syndrome; is a Erythema
